Organism: Homo sapiens
Source: Enrichr library DepMap CRISPR GeneDependency CellLines 2023
Set type: genes whose CRISPR knockout reduces the fitness of a cancer cell line
Resource: https://depmap.org/

Genes (359):
TOX4, BRMS1, STAG2, ARMH1, B4GALT3, H3C7, HNRNPA1L2, SPINT2, SLC25A5, MRPL18, KMT2B, KCNJ9, ARTN, ASCL5, UBAP2L, UBE2Z, KLF5, ADSS2, RICTOR, RHOA, SHLD2, TRAF2, ESRRA, IP6K2, TMEM167A,
PTTG1, PHF12, MARCHF9, H2AC8, CEP152, NDUFB4, ACD, MRPS35, TBC1D10C, SLC20A1, NFATC2IP, CS, DNAJC30, MANF, SINHCAF, DDN, PEX1, TKT, NUP35, CCDC85B, LCE3A, YWHAG, ZNF143, MRPS6, CCDC87,
STIP1, ATP23, CDC25A, TEFM, SETDB1, RAB43, PITPNM1, OR4B1, ACOT12, RNF31, TWF1, MRPS18B, OTUB1, AP2B1, GGCX, ISCA1, ARMC10, CORO6, SDHB, DERL2, PRORP, TMEM41B, COX6C, RAB10, EMILIN3,
H1-2, UXS1, ZNF317, ASZ1, YPEL1, TRAF4, HK2, ABHD11, KCNK7, ATP7A, LRRC75A, PGBDF, CCDC43, HOXD11, MRPL9, CENPX, VCL, GET4, PYM1, HROB, PMM2, TCF7L2, PTMS, REV3L, NDUFA6,
PTBP1, WDR73, TSEN34, RHBDF1, SGCE, NBEAL2, NDUFAF4, ZC3H13, MZF1, PPCS, TAF6L, ZFAND5, SLC39A10, HJV, IMPDH2, ZNF91, RAB1A, KRTAP10-9, PTDSS1, ARL4D, EMC4, MEX3A, C16orf86, ZNF486, HNRNPA3,
ASCC3, MAP3K6, CYC1, SCG5, MRPL16, FAF2, CCDC12, SDHAF1, NPC1L1, MAG, OSBPL9, HNF1B, NSMCE2, ERAL1, RRAD, NOA1, UAP1, MRPL58, ATP5MC1, GCSH, SOX9, RAB6A, CACNB3, CARM1, PAQR6,
SNRNP48, MT1X, ELMOD3, HOXC6, OLA1, HAPLN2, PPP6C, NXT1, NDUFA2, DMRTC2, OR4D1, COA5, BRI3, LIAS, EPOP, KIF14, POLR1D, PYGM, UBA6, H2AC7, PNISR, PRKCSH, CAB39, SUGP2, LTBP3,
STX4, CDC42SE1, TUFM, CACNA1G, ITGB5, DNAH2, YJEFN3, MED24, PCDHA4, MRPS28, INTS10, PDS5A, CLK2, FPGS, TADA2A, CTNNB1, ZRANB2, EXOC2, MRPL17, GUCA2A, NAA30, SELENOW, PIK3R4, EPC1, PIK3CA,
PSMB11, COASY, NDUFA13, SLC25A28, CUL2, NDUFV1, COA7, UQCRB, MAP3K11, EIF3L, GLMN, NPAS4, RCC1L, C2orf68, SLFNL1, FOXO3, SPNS1, DPY30, KRAS, ISYNA1, GLI1, ATP1B3, LAMTOR4, TMEM242, BLM,
SREK1, NFU1, UGP2, FDX1, LENG8, VPS16, TOR2A, TNS2, CRAMP1, APC, EFR3A, LRRC3C, UMPS, FAM229A, PRDM10, USP4, DOLPP1, DHODH, PC, CAD, IFITM2, MDH2, GART, NISCH, SVBP,
KRT33A, CEP85, NDUFB8, CHD8, ABRAXAS1, VTI1B, GLRX5, DTX2, CYP26A1, MDM2, TSSK4, RABIF, ITGA7, QRSL1, SEC24A, RCOR2, ATXN10, OR6C6, ZFP36L2, TCERG1, LYRM2, NTAN1, GCN1, METTL17, ZACN,
CASC3, RBM23, CIAO2A, NFKBIE, COMMD1, AXIN2, OR4C46, STN1, ADCY4, SACK1E, NWD1, UQCRQ, KPNA2, RARS2, CPAMD8, PEAR1, USE1, DLD, RABL2A, TBC1D28, RNF40, BCS1L, C18ORF21, XAGE3, LUC7L2,
SUZ12, ZNF730, OR4K1, KMT2D, PMVK, BAZ1B, VPS29, HOXA11, STXBP3, AP1G1, RTTN, TEKT2, THRAP3, TAMALIN, FANCM, TIPRL, RAB3A, MRPS7, F2R, TSC2, ATP5PO, YEATS2, ZNF428, ZMYND8, ATP2B4,
FLII, FASTKD5, OR4D2, PEF1, PPA2, RRP36, EIF5B, DYNLT4, CITED4, BCAN, SREBF1, WDR88, FAM50A, C8orf33, TUBE1, MXRA7, FSCN1, AKTIP, WDTC1, ANKHD1, C1orf122, MRPL14, SLC38A1, COQ2, LST1,
EIF4H, GAS2L2, POLQ, KIF21B, RAPGEFL1, CIRSR, GAB1, RAB11A, HOXC9

Set: MKN-45
